Organism: Homo sapiens
Source: miEAA, HMDD precursor

microRNAs (3):
- hsa-mir-212
- hsa-mir-641
- hsa-mir-146a

microRNA set: Psychotic Disorders
